Organism: Schizosaccharomyces pombe
Source: PomBase single-locus phenotype annotations

Genes whose perturbation gives this phenotype (2):
- cdc2 (cyclin-dependent protein kinase Cdk1/Cdc2): cdc2-L7 (amino_acid_mutation, Not assayed or wild type, microscopy) PMID:37128864
- cut14 (condensin complex SMC subunit Smc2): cut14+ (wild_type, Knockdown, microscopy) PMID:33434270; cut14+ (wild_type, Knockdown, microscopy) PMID:33153481

Phenotype: increased chromatin mobility
A cell phenotype observed in the vegetative growth phase of the life cycle in which chromatin moves within the nucleus to a greater extent than normal.
Identifier: FYPO:0007517
Synonyms: increased chromatin mobility during vegetative growth; increased chromatin motility; increased chromatin movement
Parent terms: is a abnormal chromatin organization during vegetative growth
